PMC8116339-41419 2021 3763 MOESM4 ESM.xlsx-up-gene Id
Homo sapiens, Enrichr library Rummagene signatures

Study: PMC8116339
Set type: gene sets mined from supplementary tables of open-access papers
Resource: https://rummagene.com/

Labelled up (103):
AARSD1, ABHD6, ABHD8, ABLIM3, ADAM19, ADPRH, AKT1S1, ALDOC, ARL2BP, ATP1B3, BAK1, BCL9, BIN3, CCNE1, CD37, CDC14B, CDC14C, CDKN2AIP, CHMP1B, CYB561D1, DDAH1, DDIAS, ECHDC3, EHD3, ETFBKMT,
FMC1, FMC1-LUC7L2, FTO, FZD9, GABARAPL1, GABARAPL3, GORASP1, GRPEL2, GSKIP, HMOX1, HOXC4, IBA57, KCNG1, KCTD7, KDM4D, KDM4E, KDM4F, KLHDC3, LIPT1, MAFF, MAFG, MAP1S, MAPK8IP2, MCF2L, MED29,
MPZL1, MRPL36, MSI1, MXI1, MZT1, NHERF1, NIPA1, NIPSNAP1, NKRF, NRIP3, PADI2, PCDHGC3, PDXP, PLLP, PRXL2B, PTGES3L-AARSD1, RAB31, RADIL, RAPGEFL1, RBM12, RBM14, RBM14-RBM4, RCAN3, RIMS4, RPUSD4,
RSAD1, SCO2, SDSL, SELENOF, SELENON, SLC25A19, SLC25A28, SLC39A1, SLC4A8, SNX24, SOX8, SPATA2, SPIN1, SRXN1, STOX1, TEF, TESMIN, TIMM8B, TINCR, TMEM250, TMEM91, UBC, UBR7, WEE1, ZBTB43,
ZNF324, ZNF324B, ZNF48
